Organism: Homo sapiens
Source: Harmonizome dataset GO Biological Process Annotations 2015
Set type: biological process

Genes (7):
CCNB1IP1 MSH4 MSH5 RNF212 SYCP1 TEX11 UBE2B

Gene list: chiasma assembly
The cell cycle process in which a connection between chromatids assembles, indicating where an exchange of homologous segments has taken place by the crossing-over of non-sister chromatids. (Gene Ontology, GO_0051026)
Link: http://amigo.geneontology.org/amigo/term/GO:0051026
